Set: DNA-PK-Ku-eIF2-NF90-NF45 complex
Species: Homo sapiens
Database: Harmonizome dataset CORUM Protein Complexes
Link: http://mips.helmholtz-muenchen.de/genre/proj/corum/complexdetails.html?id=5183
Set type: protein complex
Association: protein-protein complex associations from curated complexes
Measurement: association by literature curation

Genes (8):
PRKDC, XRCC6, ILF3, EIF2S3, EIF2S1, EIF2S2, XRCC5, ILF2
